# generation of catalytic spliceosome for second transesterification step

Organism: Gallus gallus
Source: Gene Ontology annotations
Aspect: biological process
Evidence codes: IBA biological aspect of ancestor; IEA electronic annotation

Conformational rearrangement of the spliceosomal complex containing the RNA products from the 1st step of splicing to form the catalytic site for the second step of splicing.

Genes annotated directly (1):
- ISY1 (ISY1 splicing factor homolog): involved in, IEA; IBA

Identifier: GO:0000350
Synonyms: formation of catalytic spliceosome for second transesterification step
Parent terms: is a protein-RNA complex assembly; part of spliceosomal conformational changes to generate catalytic conformation
